# periventricular stratum of r4Co

Organism: Mus musculus
Source: Enrichr library Allen Brain Atlas
Set type: genes expressed above or below the brain average in a brain structure
Resource: http://www.brain-map.org/

Up-regulated or higher (301):
Abca4, Acaa2, Acadsb, Ace, ACSM2A, Acy3, Adam2, Adamts15, Adcy10, Adgra2, Adgra3, Adgre1, Adgrf2, Adgrf3, Adgrg4, Ankar, Ankrd60, Anxa9, Aqp5, Arfip1, Arhgef19, Arl11, Atad2b, Atp4a, Axl,
Bcam, Bicc1, C10ORF76, C12ORF60, C17ORF97, C1ORF115, C1ORF228, C1rl, C2ORF40, C6ORF165, C8ORF82, Cab39l, Card9, Cass4, Ccdc157, Ccdc54, Ccdc63, Ccr2, Ccr5, Ccr6, Cd48, Cd74, Cdh15, Cdh17, Cdh3,
Cep70, Cetn2, Cfap263, Cfap65, Ckap2, Cldn1, Cldn2, Clec4n, Col4a4, Col8a1, Col8a2, Col9a3, Colec12, Creb5, CST9L, Ctnna1, Cxcr5, CXORF65, Cyp20a1, CYP4F12, Cysltr1, DAZ2, Dctd, Ddx60, Dennd10,
Dgkk, Dipk1c, Dnajc19, Edar, Eef1akmt2, Elf2, Elmo3, Emp1, Emx2, Eng, Enpp2, Epas1, Ephx1, Erbin, Ercc6l, Etv2, Ezr, F11r, F13a1, F5, Fam234a, Fancm, Fbn1, Fbxl9, Fbxw8,
Fcer1a, Fgf20, Fgf6, Fkbp7, Fmn1, Fmo5, Folr1, Foxd1, Fzd4, Gabra6, Gja8, Gldn, Gnat3, Gng5, Gosr1, Gpr119, Gpr45, Gprc5c, Grxcr2, Heca, Hoxa9, Hoxd8, Hpdl, Hpgd, Hyal3,
Icos, Id1, Igf2bp2, Il1a, Il6, Ing3, Ing5, Irf1, Itgb5, Jpt2, Kcne2, Kcnk7, Laptm4a, Ldaf1, Lif, Lim2, Lmx1b, Loxl4, Lpxn, Lrp10, Lrp5, Lrrc1, Lrrc8a, Lvrn, Lypd3,
Lysmd3, Mad2l2, Mageb1, Mapk15, Mapk1ip1l, Matn3, Mgmt, Mixl1, Mmp14, Mpped2, Mr1, Mms19, Ms4a3, Mtus1, Naaa, Naalad2, Naf1, Nbr1, Ncr1, Ndp, Nedd1, Nell1, Nemp1, Nfya, Nid2,
Notch2, Noxo1, Npat, Nrm, Nrtn, Nup210, Odad4, Ooep, Or51b6, Or52d1, Osgin1, Otx2, Pbxip1, Pcgf5, Pcolce, Pemt, Pggt1b, Phldb2, Piwil4, Plscr4, Pold4, Pole2, Pomc, Pou2f3, Prelp,
Prpf4, Prps1l1, Psd2, Pth1r, Ptprh, Pygm, Rap2c, Rasa4, Rasgrp4, Rbp1, Rnf183, Rptn, Rtel1, S1pr4, Sdr9c7, Sema3b, Serpinh1, Sh2d4b, Slain2, Slc16a9, Slc22a14, Slc22a4, Slc24a5, Slc25a20, Slc25a31,
Slc2a5, Slc35f2, Nat2, Slc4a5, Smc1b, Smpdl3a, Sod3, Sorbs3, Sostdc1, Spast, Spatc1, Spg11, Sprr3, Ssh2, Sspo, Steap1, Steap4, Stil, Stk17b, Stk32a, Strc, Stxbp3, Suv39h2, Svep1, Syce1,
Syce3, Synrg, TAS2R10, Tas2r139, TAS2R40, Tax1bp3, Tbata, Tbc1d2b, Tcn2, Tek, Tlx1, Tmem154, Tmem232, Tmem245, Tmem72, Tmem95, Tnfrsf1a, Lcp1, TP53BP2, Trpm3, Trpv4, Tssk3, TTC30A, Ttr, Tube1,
Ube2d2a, Ubxn10, Unc13c, Unc13d, Unc5cl, Vcam1, Vwa5b1, Wdr86, Wdsub1, Wfdc2, Wfikkn2, Xcl1, Xcr1, Xkr8, Zan, Zbtb7c, Zcchc4, Zfp354c, Zfp474, Zfp488, Zfp691, ZNF175, ZNF267, ZNF627, ZNF658,
Zup1

Down-regulated or lower (300):
Adcyap1r1, Cdh10, Copg2, Nlgn1, B4galnt2, Timcc, Lrrc7, Katnal1, Fbxo25, Gng4, Fam50a, Rhov, Ncoa5, Cacnb2, Ttc1, Nub1, Ttyh3, Sox12, Pik3c3, Trp53bp1, Rpl37a, Grid1, Tll2, Bmf, Sympk,
Lmod3, Lrrc4b, Sdf4, Clcnkb, Prmt1, Slitrk3, Cacna1e, Brd1, Dusp7, Hap1, Zfp512b, Cacna1b, Slc9a6, Atp13a2, Arl10, Cnn2, Ica1l, Akap11, Mrpl50, Reep2, Srsf3, Rgs17, Pcdh11x, Ostm1, Myef2,
Pdpk1, Prrc2b, Prkar1b, Grb2, Rtl1, Usp49, Gps1, Eif3d, Astn1, St8sia3, Ipo9, Abr, Xiap, Oprl1, Tro, Chmp4c, Dus3l, Cspg5, L3mbtl1, Dnajc14, Med12l, Mecp2, Cep170, Btrc, Rgs9,
C19ORF66, Erh, Cntnap4, Rbbp9, Rpl17, Chfr, Sumo1, Slc7a4, Sim2, Shoc2, Chd5, Gpm6a, Zfp1, Dnajc21, Kbtbd4, Tppp, Gap43, Ogfod1, Prg3, Sncaip, Zeb1, Fat3, C14ORF119, Hnrnpab, Agl,
Gdf3, Rbbp7, Ylpm1, Evl, Fstl5, Aatf, Arnt2, Zfp628, Rarg, Phax, Snx3, L1cam, Smarca1, Ly6h, Nfrkb, LOC728392, Ppp1cb, Ap3b2, Zfr2, Fbxo10, Phka1, Fbxl2, Arvcf, Cbln2, Tmem201,
Rab3gap1, Fcho1, Fam120c, Taf4, Tfap2c, ZNF804B, Nudcd1, Zdhhc17, Sgsm2, Pld3, Usp14, Zcchc12, Ephb6, Arhgef10l, Prmt2, Ralyl, Sppl3, Zcchc18, Fubp3, Map6d1, Slc24a3, Plcd3, Snapin, Atp2b4, Maged1,
Grm7, Zmym5, Atp8a1, Wac, Clspn, Cpne6, Nxph1, Rps26, Set, Eif3e, Rps8, Erp44, Man1b1, Rasgrf2, Anapc5, Pcdh19, Ppp3ca, Apbb1, Sema4f, Hpcal4, Tmem179, Pja2, Tafa5, Eid1, Glyr1,
C12ORF45, Rps6ka4, Kidins220, Nudt11, Zmym2, Lhfpl4, Sh3yl1, St18, Lrrc63, Stard3nl, Spock3, Arl16, Rps23, Txndc12, Npy, Bclaf1, Mycbp2, Txndc17, Cib2, Ptp4a1, Ppp1r1a, Eif4a1, Pam, Spred3, Stt3b,
Pitx1, Vgf, Tmeff2, Begain, Zmiz2, Thap4, Bank1, Ptbp2, Zfyve16, Vstm2b, Cer1, Rasgef1a, Gjb3, Trub2, Jpt1, Pnoc, Golm2, Lrp11, Nipal3, Hdgfl3, Donson, Fbxw11, Fga, Pym1, ZNF483,
Cdh13, Kif24, Cct6a, Nrsn1, Tfpt, Sh3glb2, Dcaf7, Ptpro, Birc6, P4htm, Elp3, Aff4, Shisa9, Rps11, Tmem50a, Psd, Pilra, Ube2q2, Tmem126a, Mapk11, Usp27x, Sub1, Pkia, Esd, Pafah1b1,
Creg2, Atxn10, Helt, Dpysl2, Camta1, Flot2, Phlpp2, Susd2, Bloc1s2, Stard4, ZNF286A, Ptprs, Bbs4, Wrnip1, Ube2k, Zfp74, Svop, C3ORF67, Uggt2, Mboat7, Actr8, Tfe3, Scn2a, Snrpa1, Lbx1,
Grin3a, Pola1, Dnajb5, Ptdss1, Pcnp, Chst1, Tspan7, Xpnpep1, Olfm2, Garnl3, Gpat4, Vapa, Dhx9, Ctns, Dpysl5, Polr3b, Rab2a, Dcc, Unc13a, Gpr107, Keap1, Umps, Vezf1, Shc3, C6ORF62
